Organism: Mus musculus
Source: miEAA, GO Annotations indirect mature

microRNAs (2):
- mmu-miR-19b-3p
- mmu-miR-301b-3p

microRNA set: regulation of mitochondrial ATP synthesis coupled proton transport (GO:1905706)
